# abnormal enteroendocrine cell morphology

Organism: Mus musculus
Source: Mouse Genome Informatics, Mammalian Phenotype annotations of single-gene genotypes

any structural anomaly of the various hormone- or neurotransmitter-secreting epithelial cells present throughout the mucosa of the digestive tract

Genes whose perturbation gives this phenotype (3):
- Gfra2 (glial cell line derived neurotrophic factor family receptor alpha 2): Gfra2<tm1Jmi>/Gfra2<tm1Jmi> PMID:17585017
- Insm1 (insulinoma-associated 1): Insm1<tm1Cbm>/Insm1<tm1Cbm> PMID:16951258
- Pdx1 (pancreatic and duodenal homeobox 1): Pdx1<tm2Cvw>/Pdx1<tm3Cvw> PMID:16418487; Pdx1<tm3Cvw>/Pdx1<tm3Cvw> PMID:16418487

Further genes annotated to more specific terms (11):
- Agr2 (anterior gradient 2)
- Atp4a (ATPase, H+/K+ exchanging, gastric, alpha polypeptide)
- Cbfa2t2 (CBFA2/RUNX1 translocation partner 2)
- Cckbr (cholecystokinin B receptor)
- Myc (Myc proto-oncogene, bHLH transcription factor)
- Neurod1 (neurogenic differentiation 1)
- Nkx6-3 (NK6 homeobox 3)
- Pcsk1 (proprotein convertase subtilisin/kexin type 1)
- Sav1 (salvador family WW domain containing 1)
- Tcf7l2 (transcription factor 7 like 2, T cell specific, HMG box)
- Usp22 (ubiquitin specific peptidase 22)

Identifier: MP:0004141
Parent terms: is a abnormal cell morphology; is a abnormal digestive system morphology
Child terms with annotated genes: abnormal intestinal enteroendocrine cell morphology (6); abnormal stomach enteroendocrine cell morphology (5); decreased enteroendocrine cell number (1)
